ribosome-associated ubiquitin-dependent protein catabolic process
Homo sapiens, Gene Ontology annotations

The chemical reactions and pathways resulting in the breakdown of a protein or peptide encoded by an aberrant message and associated with a stalled ribosome. Degradation is initiated by the covalent attachment of a ubiquitin group, or multiple ubiquitin groups, to the ribosome-associated protein.

Identifier: GO:1990116
Synonyms: ribosome-associated ubiquitin-dependent protein breakdown; ribosome-associated ubiquitin-dependent protein catabolism; ribosome-associated ubiquitin-dependent protein degradation
Parent terms: is a proteasome-mediated ubiquitin-dependent protein catabolic process
Child terms with annotated genes: CAT tailing (1)
Aspect: biological process
Evidence codes: IBA biological aspect of ancestor; IDA direct assay; IEA electronic annotation; IMP mutant phenotype; NAS non-traceable author statement

Genes annotated directly (18):
- ASCC3 (activating signal cointegrator 1 complex subunit 3): involved in, IMP PMID:32099016; NAS PMID:32099016
- ZNF598 (zinc finger protein 598, E3 ubiquitin ligase): involved in, IMP PMID:32099016
- TCF25 (TCF25 ribosome quality control complex subunit): involved in, NAS PMID:35452614
- LTN1 (listerin E3 ubiquitin protein ligase 1): involved in, IDA PMID:25578875; NAS PMID:35452614; IEA; IBA
- RBX1 (ring-box 1): involved in, NAS PMID:33909987
- NPLOC4 (NPL4 homolog, ubiquitin recognition factor): involved in, NAS PMID:35452614
- NEMF (nuclear export mediator factor): involved in, IDA PMID:25578875; IDA PMID:33406423; IDA PMID:33909987; NAS PMID:35452614; 2 more
- TRIP4 (thyroid hormone receptor interactor 4): involved in, IMP PMID:32099016; NAS PMID:32099016; IBA
- ELOC (elongin C): involved in, NAS PMID:33909987
- ELOB (elongin B): involved in, NAS PMID:33909987
- RNF10 (ring finger protein 10): involved in, IDA PMID:34348161; IDA PMID:34469731; IDA PMID:39609413; IDA PMID:39947182; 3 more
- KLHDC10 (kelch domain containing 10): involved in, NAS PMID:33909987
- ZNF574 (zinc finger protein 574): involved in, IDA PMID:40328246
- VCP (valosin containing protein): involved in, NAS PMID:35452614
- ASCC2 (activating signal cointegrator 1 complex subunit 2): involved in, IMP PMID:32099016; NAS PMID:32099016
- UFD1 (ubiquitin recognition factor in ER associated degradation 1): involved in, NAS PMID:35452614
- RIOK3 (RIO kinase 3): involved in, IDA PMID:39947182; IDA PMID:39947183; IDA PMID:40022732
- CUL2 (cullin 2): involved in, NAS PMID:33909987

Complexes and other annotated entities (3):
- KLHDC10-Elongin C-Elongin B E3 ubiquitin ligase complex: involved in, NAS PMID:33909987
- Ribosome quality control complex: involved in, NAS PMID:35452614
- RQT ribosome-associated quality control trigger complex: involved in, NAS PMID:32099016
